COX11 (Homo sapiens): relations recorded in curated interaction databases

COX11 interacts with AGK (BioGRID) [PMID 33961781]; ATP6V0A2 (BioGRID) [PMID 33961781]; ATP6V0D2 (BioGRID) [PMID 33961781]; CLEC16A (BioGRID) [PMID 36538041]; CLPP (BioGRID) [PMID 32628020]; COA3 (IntAct) [PMID 23260140]; COA4 (BioGRID) [PMID 33961781]; COA7 (BioGRID) [PMID 33961781]; COQ9 (BioGRID) [PMID 27499296]; COX19 (BioGRID) [PMID 33961781]; ERCC3 (IntAct/BioGRID) [PMID 28514442, 33961781]; ESR2 (BioGRID) [PMID 29509190]; FBXW8 (BioGRID) [PMID 31343991]; HNF4A (BIND) [PMID 14988562]; HNRNPH1 (BioGRID) [PMID 26760575]; HSCB (IntAct/BioGRID) [PMID 28380382]; KLK15 (BioGRID) [PMID 33961781]; KLK5 (IntAct/BioGRID) [PMID 26186194, 28514442, 33961781]; MAGEA8 (BioGRID) [PMID 33961781]; MTNR1A (IntAct/BioGRID) [PMID 26514267]; MTNR1B (IntAct/BioGRID) [PMID 26514267]; NDUFA4 (BioGRID) [PMID 27499296]; PJA2 (BioGRID) [PMID 35918402]; PLEKHA4 (BioGRID) [PMID 31091453]; PTPN1 (BioGRID) [PMID 27432908].
COX11 interacts with RPL19 (IntAct/BioGRID) [PMID 21988832]; SCO1 (IntAct/BioGRID) [PMID 29568061]; SFXN1 (BioGRID) [PMID 34079125]; SLC25A12 (BioGRID) [PMID 32877691]; SQSTM1 (IntAct) [PMID 20562859]; TNIP2 (BioGRID) [PMID 27609421]; ZRANB1 (BioGRID) [PMID 35944360].